Cercopithecine betaherpesvirus 5 chemokine vCXCL6 (gene: UL146C)
Homo sapiens, Enrichr library Virus-Host PPI P-HIPSTer 2020

Set type: human proteins that interact, or are predicted to interact, with a virus or viral protein
Resource: http://phipster.org/

Genes (18):
CDK2, GRB2, STAT1, BAG3, CXCL8, GSK3B, CXCL1, BRCA1, MSN, STAT3, CD8A, PPBP, GRAPL, PF4V1, SRC, PF4, ESR1, ARHGEF4
